Gene list: COPB2
Species: Homo sapiens
Database: Harmonizome dataset Pathway Commons Protein-Protein Interactions
Description: coatomer protein complex, subunit beta 2 (beta prime). The Golgi coatomer complex (see MIM 601924) constitutes the coat of nonclathrin-coated vesicles and is essential for Golgi budding and vesicular trafficking. It consists of 7 protein subunits, including COPB2.[supplied by OMIM, Jul 2002] (NCBI Entrez Gene Database, 9276)
Link: http://www.ncbi.nlm.nih.gov/gene/9276
Set type: interacting protein
Association: protein-protein associations from low-throughput or high-throughput protein-protein interaction data
Measurement: association by data aggregation

Genes (2121):
AAK1, AARS1, ABCD1, ABCD3, ABCF1, ABCF3, ABI1, ABR, ACACA, ACAD11, ACADVL, ACAP2, ACBD5, ACIN1, ACLY, ACOT11, ACOT8, ACOX1, ACP1, ACSF2, ACSL1, ACSL3, ACSL4, ACSL5, ACSS2,
ACTA2, ACTB, ACTG1, ACTG2, ACTL6A, ACTN1, ACTN2, ACTN3, ACTN4, ACTR1A, ACTR2, ACTR3, ADAM10, ADAP1, ADD1, ADD3, ADK, ADNP, ADRM1, AFG2A, AFG2B, AFG3L2, AGK, AGPAT5, AGPS,
AGR2, AGRN, AHCY, AHNAK, AIDA, AIFM1, AIMP1, AIMP2, AIP, AKAP8, AKAP8L, AKAP9, AKT1, AKT1S1, ALAD, ALB, ALDH18A1, ALDH1B1, ALDH1L2, ALDH2, ALDH3A2, ALDH7A1, ALYREF, ANAPC1, ANAPC2,
ANAPC5, ANAPC7, ANKFY1, ANKRD11, ANLN, ANP32A, ANPEP, ANXA1, ANXA11, ANXA2, ANXA3, ANXA4, ANXA5, ANXA6, ANXA7, ANXA9, AP1B1, AP1G1, AP1M2, AP1S1, AP2A1, AP2A2, AP2B1, AP2M1, AP3B1,
AP3D1, AP3M1, AP3S1, APBB1IP, APEH, API5, APMAP, APOB, APPL2, AQR, ARAF, ARAP1, ARAP3, ARCN1, ARF1, ARF3, ARF4, ARF5, ARF6, ARFGEF1, ARFGEF2, ARFIP1, ARFRP1, ARG1, ARGLU1,
ARHGAP1, ARHGAP17, ARHGAP18, ARHGAP35, ARHGAP4, ARHGAP8, ARHGDIB, ARHGEF1, ARHGEF10L, ARHGEF2, ARHGEF26, ARHGEF7, ARID1A, ARL1, ARL15, ARL2, ARL5A, ARL6IP1, ARL8A, ARL8B, ARPC2, ARRB1, ASAH1, ASB2, ASPSCR1,
ATAD1, ATAD3A, ATAD3B, ATAD3C, ATG2A, ATG3, ATG5, ATG7, ATL2, ATL3, ATM, ATP1A1, ATP1A2, ATP1A3, ATP1A4, ATP1B3, ATP2A1, ATP2A2, ATP2A3, ATP2B1, ATP2B2, ATP2B3, ATP2B4, ATP4A, ATP5F1A,
ATP5F1B, ATP5F1C, ATP5PB, ATP5PO, ATP6V0C, ATP6V0D1, ATP6V1A, ATP6V1B2, ATP6V1C1, ATP6V1C2, ATP6V1D, ATP6V1E1, ATP6V1G1, ATP6V1H, ATR, ATRX, ATXN10, AUP1, AURKA, AURKB, AZI2, B3GAT3, B3GNT1, BABAM1, BABAM2,
BAG6, BAIAP2, BAZ1A, BAZ1B, BCAP29, BCAP31, BCAS2, BCCIP, BCL7C, BCLAF1, BET1, BET1L, BICD1, BID, BIN1, BLM, BLOC1S1, BLOC1S2, BLOC1S4, BLOC1S5, BLOC1S6, BMP2K, BNIP1, BPNT1, BRD2,
BRD4, BRD7, BRD8, BRF2, BRIX1, BTAF1, BUB1, BUB1B, BUB3, BZW1, BZW2, C11orf58, CAB39, CACYBP, CAD, CADPS2, CALCOCO2, CALM1, CALR, CAMK1D, CAMK2D, CAMK2G, CAMKK2, CAND1, CANX,
CAP1, CAPG, CAPN2, CAPRIN1, CAPZA1, CAPZA2, CAPZB, CARD10, CARD9, CARS1, CASK, CASP3, CAT, CAVIN1, CBR1, CBS, CCAR1, CCDC106, CCDC22, CCDC50, CCNB1, CCNC, CCND1, CCNT1, CCT2,
CCT3, CCT4, CCT5, CCT6A, CCT7, CCT8, CD9, CDC16, CDC20, CDC23, CDC27, CDC37, CDC42, CDC42BPB, CDC42BPG, CDC42SE2, CDC5L, CDC73, CDH1, CDIPT, CDK1, CDK11A, CDK12, CDK19, CDK3,
CDK4, CDK5, CDK9, CDKN2AIP, CENPV, CERS1, CES2, CFL1, CGN, CHD1L, CHD3, CHD4, CHD7, CHD8, CHEK1, CHERP, CHI3L1, CHLSN, CHM, CHMP1A, CHMP1B, CHMP2A, CHMP4B, CHMP5, CHMP6,
CHP1, CHUK, CIAO1, CIB1, CIP2A, CISD2, CKAP4, CKAP5, CLASP1, CLASP2, CLCC1, CLCF1, CLCN7, CLGN, CLIC1, CLINT1, CLN5, CLP1, CLPB, CLPTM1, CLPX, CLTA, CLTC, CLTCL1, CNN1,
CNN2, CNOT1, CNOT10, CNOT11, CNOT12, CNOT3, CNOT9, CNPY3, COASY, COG1, COG3, COG4, COG5, COG6, COL8A1, COLGALT1, COMMD3, COMT, COPA, COPB1, COPE, COPG1, COPG2, COPS2, COPS3,
COPS4, COPS5, COPS6, COPS7A, COPS7B, COPS8, COPZ1, COPZ2, CORO7, CPLX1, CPNE1, CPNE3, CPSF1, CPSF2, CPSF3, CPSF4, CPSF6, CPSF7, CPT1A, CSDE1, CSE1L, CSK, CSNK1A1, CSNK1D, CSNK2A1,
CSNK2A2, CSTF1, CSTF3, CTNNA1, CTNNB1, CTNND1, CTPS1, CTPS2, CTSA, CTTN, CUL1, CUL2, CUL3, CUL4A, CUL4B, CUX1, CWC15, CWC27, CYB5R3, CYFIP1, CYFIP2, CYP51A1, CYRIA, CYRIB, CYTH1,
CYTH2, CYTH3, DARS1, DCD, DCTN1, DCTN2, DCTN3, DDA1, DDB1, DDOST, DDR1, DDX1, DDX17, DDX19A, DDX19B, DDX20, DDX21, DDX23, DDX39A, DDX39B, DDX3X, DDX41, DDX42, DDX46, DDX47,
DDX5, DDX50, DDX6, DEPDC7, DGKK, DGKQ, DHCR24, DHCR7, DHRS7, DHRS7B, DHX15, DHX16, DHX33, DHX38, DHX40, DHX8, DHX9, DIAPH1, DIAPH3, DIDO1, DLAT, DLGAP4, DLST, DMAP1, DNAAF5,
DNAJA1, DNAJA2, DNAJB12, DNAJC10, DNAJC13, DNAJC9, DNHD1, DNM1, DNM1L, DNM2, DNM3, DNMBP, DNTTIP1, DOCK1, DOCK2, DOCK5, DOCK6, DOCK8, DOP1B, DPF2, DPM1, DPYSL2, DRG1, DSC1, DSG1,
DSP, DST, DSTN, DTNBP1, DTYMK, DUSP23, DUSP3, DYNC1H1, DYNC1I2, DYNC1LI1, DYNC1LI2, DYNLL1, DYNLRB1, EBNA1BP2, ECPAS, ECSIT, ECT2, EDC4, EEA1, EEF1A1, EEF1A2, EEF1D, EEF1G, EEF2, EEFSEC,
EFHD2, EFTUD2, EGFR, EHD1, EHD4, EHMT1, EIF2B1, EIF2B2, EIF2B3, EIF2B4, EIF2B5, EIF2D, EIF2S1, EIF2S2, EIF2S3, EIF3A, EIF3B, EIF3C, EIF3D, EIF3E, EIF3F, EIF3G, EIF3H, EIF3I, EIF3L,
EIF4A1, EIF4A2, EIF4A3, EIF4G1, EIF4G2, EIF4G3, EIF5B, ELAVL1, ELF2, ELMO1, ELMO2, ELMO3, ELP1, EMD, ENAH, ENO1, EPB41L2, EPB41L3, EPB41L5, EPCAM, EPHA2, EPHB2, EPHX1, EPPK1, EPRS1,
EPS8, EPS8L2, EPS8L3, ERAL1, ERAP1, ERBB3, ERBB4, ERBIN, ERCC1, ERCC6L, ERGIC1, ERGIC2, ERGIC3, ERLIN1, ERLIN2, ESR1, ESR2, ESYT1, ESYT2, ETF1, ETFA, ETHE1, ETV6, EWSR1, EXOC1,
EXOC2, EXOC3, EXOC4, EXOC5, EXOC6, EXOC7, EXOC8, EXOSC10, EXOSC6, EXPH5, EZR, FAF1, FAF2, FAM120A, FANCD2, FANCI, FAR1, FAR2, FASN, FBXO22, FBXO6, FDFT1, FEN1, FER, FERMT1,
FGD3, FGD4, FHOD1, FIG4, FIP1L1, FKBP4, FKBP8, FLG, FLG2, FLII, FLNA, FLNB, FLNC, FLOT1, FMR1, FNBP1L, FNTA, FNTB, FRMPD3, FTSJ3, FUBP1, FUOM, FUS, FYTTD1, G3BP1,
G3BP2, G6PD, GAA, GABARAPL2, GADD45GIP1, GAK, GALC, GALK1, GANAB, GAPDH, GAPVD1, GARS1, GART, GATAD2A, GATAD2B, GBA1, GBF1, GCN1, GDI1, GDI2, GDPD1, GEMIN4, GEMIN5, GEMIN6, GFAP,
GFPT1, GFPT2, GIGYF1, GIGYF2, GIPC1, GLMN, GLUD1, GLYR1, GM2A, GMPS, GNA11, GNA12, GNA13, GNA14, GNAI1, GNAI2, GNAI3, GNAL, GNAO1, GNAQ, GNAS, GNAT3, GNB1, GNB3, GNE,
GNL2, GNL3, GNPAT, GOLGA2, GOLGA3, GOLGA4, GOLGA7, GOLGB1, GOLIM4, GOLPH3, GOLPH3L, GOLT1B, GOPC, GOSR1, GOSR2, GPA33, GPAT4, GPN1, GPRC5A, GPS2, GRB2, GRIPAP1, GRK2, GRK3, GRTP1,
GRWD1, GSDME, GSK3A, GSK3B, GSN, GSPT1, GSTK1, GSTO1, GTF2I, GTF3C1, GTF3C2, GTF3C3, GTF3C4, GTF3C5, GTPBP1, GTPBP4, GULP1, GYS1, H1-1, H1-2, H4C6, HACD3, HADH, HADHA, HADHB,
HARS1, HAT1, HAUS1, HAUS3, HAUS7, HAX1, HBS1L, HCFC1, HCFC2, HDAC1, HDAC2, HDAC5, HDAC6, HDLBP, HEATR1, HEATR3, HEATR4, HEBP1, HECTD1, HELLS, HGS, HIC2, HIP1, HIP1R, HIRA,
HLA-A, HLA-B, HLA-C, HLA-H, HLTF, HM13, HMGB1, HNF4A, HNRNPA0, HNRNPA1, HNRNPA2B1, HNRNPA3, HNRNPAB, HNRNPC, HNRNPD, HNRNPDL, HNRNPF, HNRNPH1, HNRNPK, HNRNPL, HNRNPM, HNRNPR, HNRNPU, HNRNPUL1, HNRNPUL2,
HOOK1, HOOK2, HP1BP3, HR, HRNR, HSD17B12, HSD17B4, HSDL2, HSP90AA1, HSP90AA2P, HSP90AA4P, HSP90AB1, HSP90AB2P, HSP90AB4P, HSP90B1, HSPA12A, HSPA1B, HSPA4, HSPA5, HSPA6, HSPA8, HSPA9, HSPB1, HSPD1, HSPH1,
HTATSF1, HTT, HUWE1, IARS1, IDH1, IDH2, IDS, IGF2BP1, IGF2BP3, IK, IKBIP, IKBKB, IKBKE, IKBKG, ILF2, ILF3, ILK, ILKAP, IMMT, IMPDH2, INTS1, INTS12, INTS13, INTS3, INTS6,
INTS8, IPCEF1, IPO4, IPO5, IPO7, IPO8, IPO9, IQGAP1, IQGAP2, IQGAP3, IRF9, IST1, ITGA6, ITGB1, ITGB2, ITGB4, ITPK1, JAK1, JUP, KANSL1, KARS1, KATNAL2, KCTD12, KDM1A, KHDRBS1,
KHSRP, KIF11, KIF1A, KIF20B, KIF21A, KIF27, KIF2A, KIF2C, KIF4A, KIF5A, KIF5B, KIF5C, KIFBP, KIFC1, KLB, KLC1, KLC2, KLC4, KLHDC2, KMT2D, KNL1, KNTC1, KPNA1, KPNA2, KPNB1,
KRAS, KRI1, KRT1, KRT10, KRT13, KRT14, KRT15, KRT16, KRT17, KRT18, KRT19, KRT2, KRT4, KRT5, KRT6A, KRT6B, KRT7, KRT73, KRT77, KRT78, KRT8, KRT80, KRT9, KTI12, KTN1,
LAD1, LAMB2, LAMP1, LAMP2, LAMTOR3, LANCL1, LAP3, LARP1, LARP4B, LARS1, LAS1L, LASP1, LBR, LCP1, LDHA, LDLRAP1, LEMD3, LENG9, LETM1, LGALS3, LGALS3BP, LGALS4, LGMN, LGR5, LIMA1,
LIMS1, LIN7C, LLGL2, LMAN1, LMAN2, LMBR1, LMNA, LMO7, LONP1, LPCAT1, LPCAT2, LRBA, LRCH4, LRP10, LRPPRC, LRRC1, LRRC40, LRRC47, LRRC59, LRRC8C, LRWD1, LSG1, LTA4H, LTN1, LUC7L2,
LYAR, LYN, LYZ, M6PR, MACF1, MAD1L1, MAD2L1, MAGEA6, MAGED2, MAGEE2, MAP1B, MAP1S, MAP2K2, MAP2K3, MAP2K4, MAP2K7, MAP3K11, MAP7, MAPK1, MAPK13, MAPK14, MAPK3, MAPK7, MAPK8, MAPK8IP3,
MAPKAPK2, MAPKAPK3, MAPRE1, MARCKSL1, MARK1, MARK2, MARK3, MARK4, MARS1, MATR3, MBD3, MCC, MCM2, MCM4, MCM6, MDN1, MED1, MED12, MED12L, MED13, MED13L, MED14, MED15, MED16, MED17,
MED20, MED23, MED24, MED25, MED26, MED27, MED29, MED4, MED8, MED9, MELK, MET, METTL13, MIDEAS, MINPP1, MLEC, MLH1, MLKL, MOB1B, MOGS, MON2, MORF4L1, MORF4L2, MOSPD2, MPP2,
MRE11, MROH1, MRPL44, MRPL45, MRPS15, MRPS2, MRPS21, MRPS22, MRPS27, MRPS31, MRPS5, MRPS9, MSH2, MSH6, MSN, MTA2, MTA3, MTDH, MTOR, MTREX, MTX1, MVB12A, MVP, MX1, MYBBP1A,
MYC, MYH11, MYH14, MYH9, MYL12B, MYL6, MYL6B, MYLK2, MYO15B, MYO18A, MYO1B, MYO1C, MYO1E, MYO1F, MYO3B, MYO6, MYO7B, MYOF, NAA15, NAAA, NACA, NACC1, NADSYN1, NAGLU, NAP1L1,
NAPA, NAPG, NAT10, NBN, NBPF8, NCAPD2, NCAPG, NCAPH, NCBP1, NCKAP1, NCKAP1L, NCLN, NCOA3, NCOR1, NCOR2, NCSTN, NDC80, NDRG1, NDUFS1, NDUFS2, NDUFS3, NEDD1, NEDD4, NEK6, NEK9,
NELFB, NELFCD, NEU1, NF1, NF2, NFIC, NFKB1, NFKB2, NFKBIA, NFKBIE, NIBAN1, NIBAN2, NIP7, NIPBL, NIPSNAP1, NIPSNAP2, NKIRAS2, NLRX1, NOLC1, NOMO1, NONO, NOP2, NOP56, NOP58, NPM1,
NQO2, NR2C2, NR2F2, NR2F6, NRAS, NRBP1, NRDC, NRF1, NRG1, NRIP1, NSDHL, NSF, NSMCE3, NSUN2, NSUN5, NTPCR, NUAK1, NUCLEOLIN, NUDC, NUDCD1, NUDT21, NUDT4, NUF2, NUMA1, NUP107,
NUP153, NUP155, NUP205, NUP210, NUP37, NUP50, NUP93, OGDH, OGDHL, OLA1, ONECUT1, OPLAH, ORC2, ORC3, OSBP, OSBPL10, OSBPL11, OSBPL3, OSBPL8, OTULINL, OXSR1, PA2G4, PABPC1, PABPC1L, PABPC3,
PABPC4, PABPC5, PABPN1, PACSIN2, PAICS, PAK1, PAK4, PARP1, PARP4, PARVA, PARVB, PAXIP1, PBRM1, PCBP1, PCBP2, PCF11, PCNA, PCNT, PCTP, PCYOX1, PDCD4, PDCD6, PDCD6IP, PDHA1, PDHB,
PDIA3, PDIA4, PDIA6, PDLIM7, PDPK1, PDS5A, PDS5B, PDXK, PDZD8, PELO, PELP1, PES1, PFKFB2, PFKL, PFKM, PFKP, PGAM1, PGAM5, PGK1, PGM1, PGRMC1, PGRMC2, PHB1, PHB2, PHGDH,
PHLDA2, PHLDA3, PHLDB1, PICALM, PICK1, PIGK, PIGS, PIK3C2B, PIK3R1, PIK3R4, PIKFYVE, PIM1, PIN1, PIP4K2C, PITPNA, PITPNB, PITPNM1, PKM, PKN1, PKN2, PKP3, PLA2G4A, PLA2G4B, PLAA, PLCD3,
PLEC, PLEK2, PLEKHA1, PLEKHA2, PLEKHA5, PLEKHA7, PLEKHF2, PLEKHG3, PLEKHH1, PLIN3, PLK1, PLLP, PLOD1, PLRG1, PLS1, PLS3, PMF1, PNN, POGZ, POLD1, POLE, POLR1A, POLR1C, POLR2A, POLR2B,
POLR2E, POLR3D, POLR3E, POTEE, PPA2, PPFIA1, PPIA, PPIB, PPL, PPM1A, PPM1B, PPM1D, PPP1CA, PPP1CB, PPP1CC, PPP1R7, PPP1R9B, PPP2CA, PPP2CB, PPP2R1A, PPP2R1B, PPP2R2A, PPP4R3A, PPP5C, PPP6C,
PPT1, PRAF2, PRCC, PRDX1, PRDX3, PRDX4, PREPL, PRKAA1, PRKAA2, PRKAB1, PRKAB2, PRKACA, PRKACB, PRKAG1, PRKAG2, PRKAR2A, PRKCA, PRKCD, PRKCE, PRKCSH, PRKDC, PRKRA, PRMT1, PRMT5, PROSER2,
PRP4K, PRPF19, PRPF3, PRPF31, PRPF4, PRPF40A, PRPF6, PRPF8, PRPH, PRPS2, PRR4, PRRC2C, PSAP, PSEN1, PSMA2, PSMA4, PSMA6, PSMA7, PSMB1, PSMB4, PSMC1, PSMC2, PSMC3, PSMC4, PSMC5,
PSMC6, PSMD1, PSMD11, PSMD12, PSMD13, PSMD14, PSMD2, PSMD3, PSMD4, PSMD6, PSMD7, PSTPIP2, PTBP1, PTBP2, PTBP3, PTCD3, PTER, PTGES2, PTK2, PTK2B, PTOV1, PTP4A1, PTPN1, PTPN6, PTPN9,
PUF60, PUM1, PUM2, PURA, PWP1, PYCR2, PYGB, QARS, RAB10, RAB11A, RAB11B, RAB13, RAB14, RAB17, RAB18, RAB19, RAB1A, RAB1B, RAB20, RAB21, RAB23, RAB25, RAB2A, RAB33B, RAB35,
RAB3GAP1, RAB3GAP2, RAB43, RAB4A, RAB5A, RAB5B, RAB5C, RAB6A, RAB7A, RAB8A, RAB9A, RABAC1, RABEP1, RABL2A, RABL3, RABL6, RAC1, RAC2, RACGAP1, RACK1, RAD18, RAD21, RAD23B, RAD50, RAE1,
RAI14, RALA, RALB, RALY, RAN, RANBP1, RANBP17, RANBP2, RANGAP1, RAP1A, RAP1GDS1, RAP2B, RAPGEF4, RARS1, RASL11A, RAVER1, RB1, RBBP4, RBBP5, RBBP7, RBM10, RBM14, RBM15, RBM17, RBM25,
RBM39, RBM4, RBM43, RBM45, RBM47, RBM7, RBMX, RBMXL2, RBX1, RCC2, RCOR1, RDH11, RDH13, REL, RELA, REPS1, RFC2, RFC3, RFC4, RFC5, RFX1, RFX5, RGS2, RGS4, RHEB,
RHOA, RHOF, RHOG, RHOT1, RHOT2, RIC8A, RIF1, RIMS1, RIN1, RING1, RINT1, RIOK1, RMDN3, RMND1, RNF130, RNF17, RNF2, RNF32-DT, RNH1, RNPEP, ROCK1, ROCK2, RPF2, RPL10, RPL10A,
RPL11, RPL12, RPL13, RPL13A, RPL13AP3, RPL14, RPL15, RPL17, RPL18, RPL18A, RPL19, RPL22, RPL23, RPL23A, RPL24, RPL27, RPL27A, RPL29, RPL3, RPL30, RPL31, RPL32, RPL35A, RPL36, RPL36AL,
RPL37A, RPL3L, RPL4, RPL5, RPL6, RPL7, RPL7A, RPL8, RPLP0, RPLP1, RPN1, RPN2, RPS10, RPS11, RPS12, RPS13, RPS14, RPS15A, RPS16, RPS18, RPS19, RPS2, RPS20, RPS21, RPS23,
RPS24, RPS25, RPS26, RPS27, RPS27L, RPS28, RPS29, RPS3, RPS3A, RPS4X, RPS4Y1, RPS5, RPS6, RPS6KA1, RPS6KA2, RPS6KA3, RPS6KA4, RPS6KA5, RPS6KA6, RPS6KB2, RPS7, RPS8, RPS9, RPSA, RRAS,
RRAS2, RRBP1, RRM1, RRP12, RSF1, RSU1, RTCA, RTCB, RTN3, RTN4, RUFY1, RUVBL1, RUVBL2, RXRB, S100A8, S100A9, SACK1H, SACM1L, SAR1A, SARNP, SARS1, SART1, SART3, SCAF8, SCAMP1,
SCAMP2, SCAMP3, SCAMP4, SCARB2, SCCPDH, SCFD1, SCFD2, SCN1A, SCO2, SCP2, SCRIB, SCYL1, SCYL2, SDF4, SDHA, SEC22B, SEC23A, SEC23B, SEC24C, SEC31A, SEC31B, SEC61A1, SEC61B, SEC61G, SEC63,
SEH1L, SEL1L, SELENBP1, SENP3, SEPTIN10, SEPTIN11, SEPTIN14, SEPTIN2, SEPTIN7, SEPTIN8, SEPTIN9, SERBP1, SERPINB1, SERPINB12, SERPINB6, SERPINB8, SERPINH1, SET, SETX, SF3A1, SF3A2, SF3A3, SF3B1, SF3B2, SF3B3,
SF3B4, SFI1, SFPQ, SFT2D2, SFT2D3, SFXN1, SFXN3, SGK3, SGPL1, SGTA, SH2D3A, SH3BP1, SH3GL2, SH3GLB1, SH3GLB2, SHB, SHC1, SHD, SHMT2, SHOC2, SHROOM3, SIGMAR1, SIK2, SIK3, SIN3A,
SIPA1L2, SIPA1L3, SIRT7, SKP1, SLC1A5, SLC25A1, SLC25A12, SLC25A13, SLC25A24, SLC25A3, SLC25A33, SLC25A5, SLC30A9, SLC34A2, SLC3A2, SLC7A5, SLC7A6, SMAD2, SMAD4, SMARCA2, SMARCA4, SMARCA5, SMARCAD1, SMARCB1, SMARCC1,
SMARCC2, SMARCD1, SMARCE1, SMC1A, SMC2, SMC3, SMC4, SMCHD1, SMG1, SMN2, SMTN, SNAP23, SNAP29, SNAPC4, SNAPIN, SND1, SNF8, SNPH, SNRNP200, SNRNP40, SNRNP70, SNRPA, SNRPA1, SNRPB2, SNRPD1,
SNRPD2, SNRPD3, SNRPE, SNTB2, SNUPN, SNW1, SNX1, SNX12, SNX13, SNX14, SNX15, SNX17, SNX2, SNX27, SNX3, SNX4, SNX5, SNX6, SNX7, SNX8, SNX9, SPAG5, SPAG9, SPC25, SPECC1L,
SPEN, SPR, SPRR1B, SPTAN1, SPTBN1, SPTLC1, SPTLC2, SQOR, SQSTM1, SREK1, SRP14, SRP19, SRP54, SRP68, SRP72, SRP9, SRPK1, SRPRA, SRPRB, SRRM1, SRRM2, SRSF1, SRSF11, SRSF2, SRSF3,
SRSF4, SRSF5, SRSF6, SRSF7, SSR1, SSRP1, SSUH2, ST13P4, STAB1, STAG1, STAG2, STAM, STAMBPL1, STARD10, STARD5, STARD7, STAT1, STAT3, STAT5A, STAT5B, STAT6, STAU1, STEAP3, STK10, STK24,
STK3, STK33, STK38, STK39, STK4, STOML2, STRAP, STRN3, STT3A, STT3B, STX12, STX16, STX17, STX18, STX3, STX4, STX5, STX7, STXBP2, STXBP3, STXBP5, SUB1, SUCLA2, SUGT1, SUMO1,
SUMO2, SUN2, SUPT16H, SUPV3L1, SURF4, SWAP70, SYK, SYMPK, SYNCRIP, SYNE2, SYNGAP1, SYNJ2BP, TAF12, TAF15, TAF5L, TAF9, TAGLN2, TALDO1, TANC2, TANK, TAOK1, TAOK3, TAP1, TAP2, TARDBP,
TARS1, TBC1D1, TBC1D10B, TBC1D15, TBC1D17, TBC1D4, TBC1D9B, TBCD, TBK1, TBKBP1, TBL1XR1, TCOF1, TCP1, TEC, TECR, TELO2, TEX10, TFG, TFRC, TGFBRAP1, TGM3, THAP1, THOC1, THOC2, THOC6,
THRAP3, TIAL1, TIMM50, TJP1, TJP2, TKFC, TLN1, TLN2, TM9SF1, TM9SF4, TMED1, TMED10, TMED2, TMED9, TMEM109, TMEM161A, TMEM33, TMOD2, TMOD3, TMPO, TMX1, TNFAIP2, TNFAIP8, TNFRSF10D, TNIK,
TNIP1, TNIP2, TNK1, TNK2, TNPO1, TNPO2, TOGARAM1, TOM1, TOMM70, TOR1AIP1, TOX4, TP53BP1, TP53BP2, TP53I3, TPD52, TPD52L2, TPM3, TPP1, TPR, TPT1, TPX2, TRAFD1, TRAP1, TRAPPC3, TRAPPC4,
TRAPPC5, TRIM21, TRIM24, TRIM28, TRIP12, TRIP13, TRMT1L, TRRAP, TRUB1, TSC1, TSC22D1, TSG101, TSPAN8, TTC19, TTC39B, TTI1, TTK, TTN, TUBA1B, TUBA1C, TUBA3E, TUBA4A, TUBAL3, TUBB, TUBB1,
TUBB3, TUBB4A, TUBB4B, TUBB8, TUBG1, TUBGCP2, TUBGCP3, TUBGCP4, TUFM, TWF1, TXLNA, TXLNG, U2AF1, U2AF2, U2SURP, UBA1, UBA5, UBA52, UBA7, UBC, UBE2M, UBE2N, UBE2O, UBE2Q1, UBE2S,
UBE3C, UBL4A, UBN1, UBQLN1, UBXN1, UCHL3, UCHL5, UCK2, UFC1, UFM1, UHRF1, ULK3, UMPS, UNC45A, UNC93B1, UPF1, UPF2, UQCRC2, URGCP, USE1, USH1C, USO1, USP10, USP15, USP24,
USP39, USP48, USP8, USP9X, UTRN, VAC14, VAMP3, VAMP7, VAMP8, VAPA, VAPB, VARS1, VASP, VAT1, VAV2, VCP, VDAC2, VIM, VIPAS39, VPS11, VPS16, VPS18, VPS25, VPS26A, VPS28,
VPS29, VPS33A, VPS33B, VPS35, VPS36, VPS37B, VPS39, VPS45, VPS4A, VPS4B, VPS51, VPS52, VRK1, VSNL1, VTA1, VTI1A, VWA8, WAPL, WASF2, WASH2P, WASHC2A, WASHC4, WASHC5, WASL, WDFY1,
WDFY3, WDR11, WDR18, WDR33, WDR5, WDR62, WDR77, WIZ, WLS, WRNIP1, XPO1, XPO4, XPO5, XPO6, XPO7, XPOT, XRCC4, XRCC5, XRCC6, XRN2, YBEY, YBX1, YBX3, YEATS4, YIF1A,
YKT6, YLPM1, YME1L1, YTHDC2, YWHAB, YWHAE, YWHAG, YWHAQ, YWHAZ, YY1, ZBTB7C, ZC3H15, ZC3HC1, ZFPL1, ZFYVE1, ZMPSTE24, ZNF326, ZNF638, ZW10, ZWILCH, ZWINT
